Phenotype: decreased gene expression during nitrogen starvation
Species: Schizosaccharomyces pombe
Database: PomBase single-locus phenotype annotations
Description: A cellular process phenotype in which gene expression occurs to a lower extent than normal when the cell is subject to nitrogen starvation. One or more parts of gene expression, such as transcription or translation, may be affected, and all genes, or a specific subset of genes, may be affected.
Identifier: FYPO:0006550
Synonyms: decreased gene expression during nitrogen depletion; decreased gene expression during nitrogen deprivation; reduced gene expression during nitrogen starvation
Parent terms: is a decreased gene expression
Child terms with annotated genes: decreased transcription during nitrogen starvation (6)

Genes whose perturbation gives this phenotype (1):
- gaf1 (DNA-binding transcription factor, nutrient sensing, zf-GATA-type Gaf1): gaf1delta (deletion, reporter gene assay) PMID:26152587

Further genes annotated to more specific terms (6):
cgs1, gtr2, lam2, mfm1, npr2, npr3
